Organism: Homo sapiens
Source: miEAA, NPInter mature

microRNAs (16):
hsa-miR-1248 hsa-miR-2052 hsa-miR-21-3p hsa-miR-26a-2-3p hsa-miR-298 hsa-miR-29b-1-5p hsa-miR-3125 hsa-miR-3148 hsa-miR-3154 hsa-miR-3167 hsa-miR-515-3p hsa-miR-519e-3p hsa-miR-582-3p hsa-miR-583 hsa-miR-670-5p hsa-miR-876-5p

microRNA set: RTF1
